# regulation of DNA biosynthetic process

Organism: Bos taurus
Source: Gene Ontology annotations
Aspect: biological process
Evidence codes: IEA electronic annotation; ISS sequence or structural similarity

Any process that modulates the frequency, rate or extent of DNA biosynthetic process.

Genes annotated directly (3):
- JADE1 (jade family PHD finger 1): involved in, IEA
- CDKN1A (cyclin dependent kinase inhibitor 1A): involved in, IEA
- ING4 (inhibitor of growth family member 4): involved in, IEA

Shown not to apply (1):
- PDGFA (platelet derived growth factor subunit A): involved in, ISS

Further genes annotated to more specific terms (25):
ACD, ANKRD1, ATM, CHTF8, CTC1, DACH1, DCP2, EXOSC10, FGF2, FGFR4, HGF, HNRNPA1, NAT10, NIBAN2, PDGFRB, PIF1, POT1, PRKD2, PTGES3, RFC2, RFC3, SMOC2, TEN1, TERF2, TINF2

Identifier: GO:2000278
Synonyms: regulation of DNA anabolism; regulation of DNA biosynthesis; regulation of DNA formation; regulation of DNA synthesis
Parent terms: is a regulation of macromolecule biosynthetic process; is a regulation of DNA metabolic process
Regulates: regulates DNA biosynthetic process
Child terms with annotated genes: regulation of telomere maintenance via telomerase (13); negative regulation of DNA biosynthetic process (14); positive regulation of DNA biosynthetic process (12)
